amelogenesis imperfecta type 1C
Rattus norvegicus, Rat Genome Database disease ontology annotations

An amelogenesis imperfecta that has material basis in homozygous mutation in the enamelin gene (ENAM).

Identifier: DOID:0110056
Synonyms: AI1C; Amelogenesis Imperfecta, Local Hypoplastic Type, Autosomal Recessive; amelogenesis imperfecta type IC; hypoplastic amelogenesis imperfecta, with or without openbite malocclusion, autosomal recessive
Parent terms: is a autosomal recessive disease; is a amelogenesis imperfecta
Evidence codes: ISO sequence orthology

Genes annotated directly (1):
- Enam (enamelin): ISO from CTD; ISO from OMIM; ISO from ClinVar PMID:14684688
